Relations of Homo sapiens MAGT1 in curated interaction databases, through Pathway Commons

MAGT1 interacts with ATP2A1 (BioGRID) [PMID 34079125]; BCAR1 (BioGRID) [PMID 33001583]; BMI1 (IntAct/BioGRID) [PMID 34316702]; BTNL9 (BioGRID) [PMID 33961781]; C3orf18 (BioGRID) [PMID 33961781]; CA14 (BioGRID) [PMID 33961781]; CA9 (BioGRID) [PMID 28692057]; CALR3 (BioGRID) [PMID 31056421, 34079125]; CALU (BioGRID) [PMID 34079125]; CANX (IntAct/BioGRID) [PMID 29568061, 35271311]; CCDC47 (BioGRID) [PMID 35271311]; CD151 (BioGRID) [PMID 33961781]; CD27 (BioGRID) [PMID 33961781]; CD274 (BioGRID) [PMID 32941674]; CDC42 (BioGRID) [PMID 31871319]; CDK7 (BioGRID) [PMID 36042349]; CFAP68 (BioGRID) [PMID 33961781]; CFTR (IntAct) [PMID 36012204]; CHRNB2 (BioGRID) [PMID 33961781]; CLEC2B (BioGRID) [PMID 33961781]; CLEC4E (BioGRID) [PMID 33961781, 34709727]; CLK3 (IntAct/BioGRID) [PMID 30021884]; COX10 (IntAct/BioGRID) [PMID 30021884]; COX4I1 (BioGRID) [PMID 26344197]; CRELD2 (BioGRID) [PMID 33961781].
MAGT1 interacts with DAD1 (IntAct/BioGRID) [PMID 31831667, 35271311]; DDOST (IntAct/BioGRID) [PMID 22939629, 26344197, 31831667, 35271311]; DDR2 (IntAct/BioGRID) [PMID 35384245]; DDRGK1 (BioGRID) [PMID 32807901]; DDX6 (BioGRID) [PMID 35271311]; DERL1 (BioGRID) [PMID 34079125]; DHFR2 (BioGRID) [PMID 34079125]; DNAJB11 (BioGRID) [PMID 33957083]; DNAJB12 (BioGRID) [PMID 33957083]; DNAJC1 (BioGRID) [PMID 33957083]; DNAJC10 (BioGRID) [PMID 33957083]; DNAJC16 (BioGRID) [PMID 33957083]; DNAJC25 (BioGRID) [PMID 33957083]; DNAJC3 (BioGRID) [PMID 33957083]; EED (BioGRID) [PMID 24457600]; EP300 (BioGRID) [PMID 33742100]; EPHB4 (IntAct/BioGRID) [PMID 35384245]; ERGIC2 (BioGRID) [PMID 33961781, 34079125]; ESR1 (IntAct/BioGRID) [PMID 31527615]; ESR2 (BioGRID) [PMID 29509190]; EVC2 (IntAct/BioGRID) [PMID 26638075]; FBXO6 (BioGRID) [PMID 22268729]; FBXW7 (BioGRID) [PMID 33658012]; FKBP8 (BioGRID) [PMID 32877691, 35271311]; FOXG1 (BioGRID) [PMID 25609649].
MAGT1 interacts with FOXS1 (IntAct/BioGRID) [PMID 25609649]; FZR1 (BioGRID) [PMID 33306668]; GNL2 (IntAct/BioGRID) [PMID 30021884]; GRHL1 (IntAct) [PMID 35013237]; H4C1 (BioGRID) [PMID 30804502]; H4C11 (BioGRID) [PMID 30804502]; H4C12 (BioGRID) [PMID 30804502]; H4C13 (BioGRID) [PMID 30804502]; H4C14 (BioGRID) [PMID 30804502]; H4C15 (BioGRID) [PMID 30804502]; H4C16 (BioGRID) [PMID 30804502]; H4C2 (BioGRID) [PMID 30804502]; H4C3 (BioGRID) [PMID 30804502]; H4C4 (BioGRID) [PMID 30804502]; H4C5 (BioGRID) [PMID 30804502]; H4C6 (BioGRID) [PMID 30804502]; H4C8 (BioGRID) [PMID 30804502]; H4C9 (BioGRID) [PMID 30804502]; HDLBP (BioGRID) [PMID 36244648]; HSCB (IntAct/BioGRID) [PMID 28380382]; HSPA5 (BioGRID) [PMID 33957083, 33961781]; HSPA8 (BioGRID) [PMID 32687490]; INSR (IntAct/BioGRID) [PMID 35384245]; ISG15 (IntAct) [PMID 26259872]; JUN (IntAct) [PMID 25609649].
MAGT1 interacts with KCNK3 (IntAct) [PMID 36012204]; LAT (BioGRID) [PMID 33961781]; LDHD (IntAct/BioGRID) [PMID 26496610]; LDLRAD4 (BioGRID) [PMID 33961781]; LIMCH1 (IntAct/BioGRID) [PMID 30021884]; LMBR1L (BioGRID) [PMID 31073040]; LMNA (BioGRID) [PMID 32344865, 34079125]; LMNB1 (BioGRID) [PMID 22939629]; LRRC32 (BioGRID) [PMID 33961781]; LRRC59 (BioGRID) [PMID 34079125]; LRRK2 (IntAct/BioGRID) [PMID 31046837]; MLEC (IntAct) [PMID 31831667]; MOV10 (BioGRID) [PMID 22658674]; MT-CO2 (BioGRID) [PMID 26344197]; NCLN (BioGRID) [PMID 35271311]; NCSTN (IntAct/BioGRID) [PMID 26496610]; NEDD1 (IntAct/BioGRID) [PMID 26496610]; NKIRAS1 (BioGRID) [PMID 33961781]; NPC1 (BioGRID) [PMID 33144569]; NPDC1 (BioGRID) [PMID 33961781]; NR2C2 (BioGRID) [PMID 30463901]; NRAP (IntAct/BioGRID) [PMID 30021884]; NSDHL (BioGRID) [PMID 35271311]; NTRK3 (IntAct/BioGRID) [PMID 35384245]; NXF1 (BioGRID) [PMID 22658674].
MAGT1 interacts with OST4 (IntAct/BioGRID) [PMID 31831667, 35271311]; OTULINL (BioGRID) [PMID 31056421]; PDIA4 (BioGRID) [PMID 34079125]; PDPN (BioGRID) [PMID 33961781]; PLD3 (BioGRID) [PMID 35007762]; PLD4 (BioGRID) [PMID 35007762]; POGLUT1 (BioGRID) [PMID 33961781]; POMK (BioGRID) [PMID 33961781]; PPIB (BioGRID) [PMID 22939629]; PRKCB (IntAct/BioGRID) [PMID 31980649]; PRKCSH (BioGRID) [PMID 33961781]; PRKN (BioGRID) [PMID 35256949, 35509820]; PSMC3IP (IntAct/BioGRID) [PMID 30021884]; PTPN1 (BioGRID) [PMID 32877691]; RAC2 (BioGRID) [PMID 31871319]; RAF1 (BioGRID) [PMID 36244648]; RAPGEF4 (IntAct/BioGRID) [PMID 30021884]; RGSL1 (IntAct/BioGRID) [PMID 30021884]; RHOA (BioGRID) [PMID 31871319]; RHOF (BioGRID) [PMID 31871319]; RHOG (BioGRID) [PMID 31871319]; RND2 (BioGRID) [PMID 31871319]; RNF157 (BioGRID) [PMID 28655764]; RNF2 (BioGRID) [PMID 24457600]; RNF4 (BioGRID) [PMID 29180619].
MAGT1 interacts with RNF43 (BioGRID) [PMID 35676246]; ROR2 (IntAct/BioGRID) [PMID 35384245]; RPL6 (BioGRID) [PMID 22939629]; RPN1 (IntAct/BioGRID) [PMID 31831667, 34079125, 35271311]; RPN2 (IntAct/BioGRID) [PMID 31831667, 33961781, 34079125, 35271311]; SEC61A1 (BioGRID) [PMID 26344197]; SEC61B (BioGRID) [PMID 34079125]; SGCA (BioGRID) [PMID 33961781]; SKA3 (BioGRID) [PMID 33106477]; SLC22A9 (BioGRID) [PMID 33961781]; SLC25A46 (BioGRID) [PMID 32877691]; SLC39A4 (BioGRID) [PMID 33961781]; SMAD4 (BioGRID) [PMID 31932471]; SPMIP7 (IntAct/BioGRID) [PMID 30021884]; SQSTM1 (BioGRID) [PMID 33545068]; SSR1 (BioGRID) [PMID 26344197]; SSR3 (BioGRID) [PMID 26344197]; SSR4 (BioGRID) [PMID 26344197]; ST7 (BioGRID) [PMID 29395067]; STT3B (IntAct/BioGRID) [PMID 22939629, 26344197, 28720733, 31831667, 35271311]; SYNE3 (BioGRID) [PMID 34079125]; TCTN1 (IntAct/BioGRID) [PMID 26638075]; TCTN2 (IntAct/BioGRID) [PMID 26638075, 27173435]; TCTN3 (IntAct/BioGRID) [PMID 26638075]; TECR (BioGRID) [PMID 26344197].
MAGT1 interacts with TGFBR2 (BioGRID) [PMID 28443643]; TGOLN2 (BioGRID) [PMID 35696571]; TIA1 (BioGRID) [PMID 35271311]; TMED2 (BioGRID) [PMID 33961781]; TMEM106B (BioGRID) [PMID 33545068]; TMEM132A (BioGRID) [PMID 33961781]; TMEM231 (BioGRID) [PMID 33961781]; TMEM258 (IntAct/BioGRID) [PMID 26472760, 31831667]; TMEM67 (IntAct/BioGRID) [PMID 26638075]; TOMM40 (BioGRID) [PMID 31536960]; TOMM5 (BioGRID) [PMID 31536960]; TOP2A (IntAct/BioGRID) [PMID 30021884]; TOR1AIP1 (BioGRID) [PMID 33961781]; TP53 (BioGRID) [PMID 32807901]; TSPAN5 (BioGRID) [PMID 33961781]; TUBA1A (IntAct/BioGRID) [PMID 29568061, 33961781]; TUBA1C (BioGRID) [PMID 33961781]; TUBA4A (BioGRID) [PMID 33961781]; TUBB1 (BioGRID) [PMID 33961781]; TUBB3 (BioGRID) [PMID 33961781]; TUBB8 (BioGRID) [PMID 33961781]; TYRO3 (IntAct/BioGRID) [PMID 35384245]; TYROBP (BioGRID) [PMID 33961781]; UBC (BioGRID) [PMID 33141564]; UGT1A7 (BioGRID) [PMID 33961781].
MAGT1 interacts with VAPA (BioGRID) [PMID 34079125]; VCP (BioGRID) [PMID 29599191]; VDAC1 (BioGRID) [PMID 26344197]; VDAC2 (BioGRID) [PMID 26344197, 31536960]; VDAC3 (BioGRID) [PMID 26344197, 31536960]; VSTM1 (BioGRID) [PMID 33961781]; YPEL5 (IntAct/BioGRID) [PMID 26496610]; ZFP14 (IntAct/BioGRID) [PMID 30021884]; ZRANB1 (BioGRID) [PMID 35944360].
MAGT1 is in a complex with DAD1 (IntAct/CORUM) [PMID 12887896, 14681455, 27085638, 31831667]; DDOST (IntAct/CORUM) [PMID 12887896, 14681455, 27085638, 31831667]; MLEC (IntAct) [PMID 14681455, 27085638, 31831667]; OST4 (IntAct) [PMID 14681455, 27085638, 31831667]; RPN1 (IntAct/CORUM) [PMID 12887896, 14681455, 27085638, 31831667]; RPN2 (IntAct/CORUM) [PMID 12887896, 14681455, 27085638, 31831667]; STT3A (CORUM) [PMID 12887896]; STT3B (IntAct/CORUM) [PMID 12887896, 14681455, 27085638, 31831667]; TMEM258 (IntAct) [PMID 14681455, 27085638, 31831667]; TUSC3 (CORUM) [PMID 12887896].